Compound: CHLORTHALIDONE
Species: Homo sapiens
Database: DGIdb

Targets (9):
- MMP3 (matrix metallopeptidase 3): PharmGKB
- CA4 (carbonic anhydrase 4): inhibitor; GuideToPharmacology
- CA7 (carbonic anhydrase 7): inhibitor; GuideToPharmacology
- NPPA (natriuretic peptide A): PharmGKB
- SLC12A1 (solute carrier family 12 member 1): TEND, TTD, TdgClinicalTrial
- CA14 (carbonic anhydrase 14): inhibitor; GuideToPharmacology
- AGT (angiotensinogen): PharmGKB
- SLC12A3 (solute carrier family 12 member 3): inhibitor; ChEMBL
- CA1 (carbonic anhydrase 1): inhibitor; GuideToPharmacology
